Set: RNA binding (GO:0003723)
Species: Drosophila melanogaster
Database: FlyEnrichr library GO Molecular Function 2018
Set type: genes annotated to a Gene Ontology molecular function

Genes (139):
Adat1, AGO1, AGO2, AGO3, Arc1, bin3, blanks, cactin, Caper, Cdc5, CG10418, CG10948, CG10993, CG11726, CG11920, CG1239, CG13096, CG1316, CG1542, CG1582, CG1671, CG2124, CG2685, CG31368, CG31550,
CG3335, CG3527, CG3735, CG42458, CG4611, CG4612, CG4679, CG4806, CG4866, CG5808, CG5913, CG6610, CG6937, CG6961, CG7903, CG7907, CG8064, Ctu1, Dna2, egl, eIF1, eIF3g1, eIF3g2, eIF4E1, eIF4E3,
eIF4E4, eIF4E5, eIF4E6, eIF4E7, eIF4G1, eIF4G2, eIF4H1, eIF4H2, fid, fne, glo, hang, HnRNP-K, hoip, how, Hrb87F, Hrb98DE, Mov10, mRpL1, mRpS7, NHP2, Nsun2, Nufip, Nup98-96, Patr-1,
Pep, Phax, Phf5a, Pop5, Prp31, Prp40, Prp6, qkr58E-3, Rb97D, Rbp1, Rbp4, Rbp6, Rbp9, Rhau, RpL10Aa, RpL10Ab, RpL12, RpL13, RpL13A, RpL18, RpL30, RpL35, RpL37-2, RpL37-1, RpL5,
Rrp4, Rrp40, Rrp42, Rrp45, Rrp5, Sbp2, SC35, SF1, SF2, Sf3a1, Sf3a2, Sf3b1, Sf3b2, Sf3b3, Sf3b6, Slbp, SmB, SmD1, SmD2, SmD3, SmF, Smg5, Smg6, SNRPG, Spf30,
Srp54, Su(var)205, TBPH, Tcs1, TH1, thoc5, Upf1, Upf3, vig, x16, yps, Ythdf, ytr, Zn72D
